Organism: Homo sapiens
Source: miEAA, miRPathDB GO Biological process mature

microRNAs (13):
hsa-miR-1-3p, hsa-miR-125a-5p, hsa-miR-125b-5p, hsa-miR-126-3p, hsa-miR-196b-5p, hsa-miR-199a-5p, hsa-miR-205-5p, hsa-miR-206, hsa-miR-302a-5p, hsa-miR-448, hsa-miR-451a, hsa-miR-4670-5p, hsa-miR-9-5p

microRNA set: metal ion homeostasis
